Transcription factor: ZNF140 (zinc finger protein 140)
Species: Homo sapiens
Database: ChEA3 tissue library, colon
Content: genes co-expressed with the factor in samples of this tissue

Co-expressed genes (300):
ZNF256, ZNF761, ZNF404, ZNF615, HMGN2P46, LRRC37BP1, HNRNPA1P76, ZNF260, BMS1P17, RP11-236F9.2, R3HDML, IFT70B, ANOS2P, ZNF529, ZFP90, AC068279.3, DNAJB13, PPP2R2D, CACNB2, RP11-167N24.3, BP-2189O9.2, API5P2, EXO5, ZNF137P, TMC3,
ACSM5P1, ERMAP, RP11-407P15.1, CELF6, AC005154.7, AC007875.2, AC007272.3, AC006115.6, TMEM260, RP11-986G18.3, ANKRD20A17P, YTHDF3, ZNF550, RP11-453E17.3, HEATR4, KIF28P, RP11-113D6.10, ZNF705EP, TTC6, TRAV8-3, SYNJ2BP, CC2D2B, RP11-480I12.9, PHF24, SSPN,
VPS11, SYT16, PZP2P, CTD-2649C14.1, C1QTNF3-AMACR, RP11-295P9.13, RP11-574E24.3, ZNF415, RP5-1173I20.1, SEC16B, HAPSTR1, ARSLP1, RP11-496H1.1, FGGY, AC093642.5, RP11-755J8.1, RP1-283E3.4, BCORP1, NFATC3, ZNF790, ZNF605, SLC25A24P1, AKTIP, ZNF883, LMAN1L,
CCDC192, INSL6, AGAP10P, CTD-2331H12.8, TRIM26BP, RTL1, CEP164P1, ANKRD30BP2, R3HDM2, CCPG1, RP5-875O13.6, LINC00680, FAM161B, RP11-6L6.2, LINC00674, SPDYE2B, RP11-15H20.8, NR2E3, RP4-533D7.3, RP11-206L10.8, RP11-526A4.1, OR7E13P, SLC30A5, GJA9, AC097374.2,
RP11-146B14.1, ZNF322, METTL21EP, KIF27, ERLEC1P1, RP3-370M22.8, SPTLC1P1, BP-21264C1.1, RBMY2TP, USP3, SIAH1, SEC22B, RP11-215A19.2, H1-12P, RP11-504P24.3, EIF4ENIF1, GUSBP2, ZC3H12B, RP4-777O23.3, CCDC179, KRTAP5-11, RP4-803A2.2, RBMY2EP, LRRC7, TSTD3P,
CALR4P, RP11-1396O13.1, CLEC20A, GABARAPL3, RP11-572F4.1, MRPL35P3, ZC3H6, RP11-74C1.2, RP11-123K3.4, SEPTIN14P19, CTC-250P20.2, SLC71A3P, NBPF5P, CTD-2285G11.1, ZNF337, ENPP7P4, RBFOX1, ATE1OSP, BMS1P2, GFOD3P, RIOX1, MYLK4, RP11-726G1.1, AC004381.8, USP9YP14,
AC016582.2, SCAMP1, HSFY2, UHRF2P1, RP11-340E6.1, ABCB1, LRRC37B, TMF1, TLX1, ZNF705A, TEX12, RP11-345P4.6, OR2C3, AKR1C8, HMGB1P21, MBL3P, LDHAL6B, RP11-343C2.9, OR7E12P, RP11-50E11.2, ANO5, FGF7P2, ENPP7P2, CAPN3, WEE2,
CA3, TMED11P, PKD1L3, ZNF839, RFPL1, RP11-262H14.11, CLVS2, RP11-141C7.2, PTP4A1P6, ENPP7P1, RP11-645C24.4, AF011889.5, RP11-15B24.5, BP-2171C21.2, RP13-461N9.2, MRPS6P2, HMGN2P35, ADAMTS7P4, ACOT6, OFD1P6Y, LASP1NB, ZFP92, FMO2, AMZ1, ANTXRLP1,
RP3-511B24.5, OR5AH1P, NUP210P3, ZNF718, ZCCHC18, RP11-586K12.13, CYP4F23P, RPS21P4, MGAM2, INCA1, C5orf67, OR5BK1P, RP11-508N22.9, FOXN3, RP1-152L7.5, KRT73, AF131215.1, SPDYE18, CTD-2547E10.6, RP11-574K11.31, RP11-266K4.1, XX-FW81066F1.2, HCG22, AC007283.4, ADAM20P1,
CLDN34, AC007326.1, GRM3, AC009120.3, PGAM2, LRRC77P, CR848007.2, FAM238A, CPLX3, AC130709.1, RP11-84A14.6, ZNF839P1, SNAPC5P1, RP11-1223D19.1, PDZK1P1, RP3-465N24.5, RPSAP41, ENPP7P7, HMGN2P47, RP11-403I13.4, LINC03124, RSU1P3, HMGN2P38, CTXN2, RP11-192I24.1,
UBE2Q2P1, RP11-885B4.2, AC144568.4, MED28P7, RPL13P6, UBE2L2, TDH, RP11-113C12.4, GPR79P, TRAJ53, DEFB109B, MOXD2P, U82670.9, DEFB109D, FAM25BP, CTD-2207L17.1, AGAP12P, PPP1R2P1, IFT70A, RP13-210D15.4, RP11-440I14.4, RP11-404P21.9, RP11-157L3.6, GIMD1, GRIFIN,
DEFB131A, MLIP, CTC-295J13.3, AP005242.1, ETDB, RP11-204M4.2, RP11-481L19.3, GPR61, ENPP7P3, CTD-2313N18.7, RP11-15B24.3, RP11-303G3.6, RP13-210D15.9, FAM25G, AC098826.5, AC007228.8, CEACAM20, SMURF2P1, TEX21P, SERTM2, BMS1P7, OR52H2P, ENPP7P8, RP11-382B18.5, RP11-481L19.2
